microRNA set: cellular response to UV-B (GO:0071493)
Species: Arabidopsis thaliana
Database: miEAA, GO Annotations indirect mature

microRNAs (3):
- ath-miR398a-3p
- ath-miR398b-3p
- ath-miR398c-3p
